Organism: Homo sapiens
Source: Enrichr library GO Biological Process 2026
Set type: genes annotated to a Gene Ontology biological process
Resource: http://www.geneontology.org/

Genes (28):
APPL2, B2M, CCL11, DPYSL5, DYNLT1, EFNB3, GDI1, GORASP1, HOOK3, IL1B, IL6, LRP4, MCF2, NF1, NOTCH1, PAX6, PCM1, PTEN, PTN, RAPGEF2, REST, RUFY3, SORL1, THY1, TNF,
WNT3A, WNT7A, YWHAH

Set: Negative Regulation of Neurogenesis (GO:0050768)
